# Basal Cell Of Urothelium Bladder CL:1000486

Organism: Mus musculus
Source: Enrichr library Tabula Muris
Set type: marker genes of a cell type
Resource: https://tabula-muris.ds.czbiohub.org/

Genes (88):
Papln, Bcar3, Tbc1d1, Kcnn4, Dll1, Dlk2, Foxa1, Itgb4, Fam167a, Bcam, Klf5, Krt5, Agrn, Gmpr, Ets1, Trim13, Tns4, Padi4, Col17a1, Palmd, Slc6a6, Jag2, Fam110c, Gclc, Itga2,
Unc5a, Galnt3, Lamb3, Acsl3, Tinagl1, Pxn, Sack1g, Dusp7, Itgb6, Slc2a1, Pkp1, Aldh6a1, Has3, Hif1a, Wnt10a, Dusp5, Net1, Itga3, Sema4b, Dusp6, Zfand2a, Serpinb5, Cdk18, Nrn1, Pfkl,
Epha2, Phc2, Il1r2, Ano1, Jak3, Atp1a1, Chka, Ralgds, Atp1b1, S100a14, Eef2, Clca1, Dapl1, Ezr, Plekhg6, Gpnmb, Camk4, Cdh13, Gsr, Ldlr, Rnf128, Sack1h, Lama5, Itga6, Sgsm3,
Ttc9, Shh, Ctnnb1, Pkp3, Ripk4, Trpv4, Fzd6, Sh2d5, Capn1, Fscn1, Cav2, Lamc2, Prss22
